atrial heart septal defect 5
Saccharomyces cerevisiae S288C, Alliance of Genome Resources disease annotations

An atrial heart septal defect type 5 that has material basis in heterozygous mutation in the ACTC1 gene on chromosome 15q14.

Identifier: DOID:0110110
Synonyms: ASD5; atrial septal defect 5
Parent terms: is a autosomal dominant disease; is a atrial heart septal defect
Evidence codes: IEA electronic annotation

Associated genes (1):
- ACT1 (actin): implicated via orthology, IEA based on ACTC1 (Hsa)
